# phosphatidylinositol-5-phosphate binding

Organism: Xenopus laevis
Source: Gene Ontology annotations
Aspect: molecular function
Evidence codes: ISS sequence or structural similarity

Binding to phosphatidylinositol-5-phosphate, a derivative of phosphatidylinositol in which the inositol ring is phosphorylated at the 5' position.

Genes annotated directly (2):
- sap30l.S (SAP30-like S homeolog): enables, ISS
- sap30l.L (SAP30-like L homeolog): enables, ISS

Identifier: GO:0010314
Parent terms: is a anion binding; is a phosphatidylinositol phosphate binding
